regulation of barbed-end actin filament capping
Mus musculus, Gene Ontology annotations

Any process that modulates the frequency, rate or extent of barbed-end actin filament capping.

Identifier: GO:2000812
Synonyms: regulation of barbed-end actin capping activity; regulation of barbed-end F-actin capping activity; regulation of plus-end actin filament capping activity; regulation of plus-end F-actin capping activity
Parent terms: is a regulation of actin filament polymerization; is a regulation of actin filament depolymerization
Regulates: regulates barbed-end actin filament capping
Child terms with annotated genes: negative regulation of barbed-end actin filament capping (3); positive regulation of barbed-end actin filament capping (2)
Aspect: biological process
Evidence codes: IBA biological aspect of ancestor; IEA electronic annotation; ISO sequence orthology; ISS sequence or structural similarity

Genes annotated directly (1):
- Mtpn (myotrophin): involved in, ISS; IBA; IEA; ISO

Further genes annotated to more specific terms (5):
- Arpc2 (actin related protein 2/3 complex, subunit 2)
- Carmil1 (capping protein regulator and myosin 1 linker 1)
- Carmil2 (capping protein regulator and myosin 1 linker 2)
- Cfl1 (cofilin 1, non-muscle)
- Cracd (capping protein inhibiting regulator of actin)
